GO term: positive regulation of protein localization to ciliary membrane
Species: Sus scrofa
Database: Gene Ontology annotations
Description: Any process that activates or increases the frequency, rate or extent of protein localization to ciliary membrane.
Identifier: GO:1903569
Synonyms: positive regulation of protein localisation in ciliary membrane; positive regulation of protein localisation to ciliary membrane; positive regulation of protein localization in ciliary membrane; up regulation of protein localisation in ciliary membrane; up regulation of protein localisation to ciliary membrane; up regulation of protein localization in ciliary membrane
Parent terms: is a positive regulation of protein localization to cilium; is a regulation of protein localization to ciliary membrane; is a positive regulation of protein localization to cell periphery; is a positive regulation of protein localization to membrane
Regulates: positively regulates protein localization to ciliary membrane
Aspect: biological process
Evidence codes: IBA biological aspect of ancestor

Genes annotated directly (1):
- EFCAB7 (EF-hand calcium binding domain 7): involved in, IBA
